Organism: Bos taurus
Source: Gene Ontology annotations
Aspect: cellular component
Evidence codes: IDA direct assay; IEA electronic annotation; ISS sequence or structural similarity

Genes annotated directly (4):
- CAPZB (capping actin protein of muscle Z-line subunit beta): located in, IEA
- CCIN (calicin): located in, ISS; IEA
- CYLC1 (cylicin 1): located in, IDA PMID:8354692; IEA
- CYLC2 (cylicin 2): located in, IEA

GO term: cytoskeletal calyx
A large cytoskeletal structure located at the posterior end of the perinuclear theca of a mammalian sperm head. The nucleus is tightly associated with the calyx, which contains calicin and basic cylicin proteins.
Identifier: GO:0033150
Parent terms: is a cellular anatomical structure; part of perinuclear theca
